Set: Micrencephaly corpus callosum agenesis
Species: Homo sapiens
Database: Enrichr library Rare Diseases GeneRIF ARCHS4 Predictions
Set type: genes associated with a disease
Resource: https://www.ncbi.nlm.nih.gov/gene/about-generif

Genes (200):
CCDC88A, LRP6, ATAD5, HNRNPU, CCDC14, KIF1B, AGAP1, CKAP2, ECT2, AFF4, LRRN1, APC, CIP2A, SMARCAD1, MAP1B, ILF3, KIF20B, SEPTIN11, EPHA4, FZD3, CACHD1, ADGRL3, CBX1, XPO1, TPR,
MTCL2, TPX2, NKTR, MIB1, TNRC6A, ASPM, RP3-403A15.5, HNRNPA2B1, ADD2, HMGCS1, IGF2BP3, BRCA1, NEO1, STOX2, RUFY3, HECTD4, USP22, RIF1, RSF1, SMARCC1, ARHGAP21, ROBO1, MYEF2, MID1, WDFY3,
NASP, NSD2, DPY19L3, TNPO1, AKT3, ZNF704, HUWE1, CHD7, AGPAT4, SYNE2, CLASP2, NUF2, CDH2, SMC2, OGA, POGZ, KDM1A, RBFOX2, SMC4, TUBB, VANGL2, CDON, PRRC2B, CENPE, YLPM1,
EZH2, AFDN, RAD21, SEMA6A, NSD1, HMGB3, TRIM24, RP11-382A20.3, SOX11, PTPRS, SLC4A7, CHD4, MACF1, QKI, BDP1, ATRX, CIT, ENAH, NUCKS1, AUTS2, MAGI1, QSER1, KIF21A, CEP97, CNTNAP2,
PCNX4, KIF23, MYH10, TMPO, MMS22L, ALMS1, ZNF618, TCERG1, SPAG9, ST8SIA2, PHIP, CKAP5, FUBP1, PSIP1, TCF4, PCM1, TTK, IPO5, SMC3, DPYSL5, G2E3, PTPRG, CBX5, TICRR, MPDZ,
ZNF532, PRKDC, CDCA2, PLEKHA8, TOP2A, HNRNPA0, CHML, HEATR1, UBXN7, ITSN1, MKI67, GAS2L3, ABI2, TENM3, CKAP2L, NCAPG, DYNC1H1, ZNF286A, GLI3, DPYSL2, CENPF, PTPRD, ZNF462, NUSAP1, ZMYM4,
KIF4A, ZDBF2, BAZ1B, KIF11, PTBP2, TET1, KMT2A, IL17RD, BUB1B, PANK3, TAOK1, PRC1, ADGRL2, BCL9, KIF14, SFPQ, POU2F1, SPEN, TP53BP1, HIP1, ARID1A, PGAP1, NBEA, KIF15, UBN2,
XRCC2, DPYSL3, SCRN1, FAT3, TENM4, CEP170, ARHGAP11A, POU3F3, KIF2C, CLASP1, ANK2, HJURP, SALL1, SACS, ZNF519, TOP2B, TNKS, HNRNPR, SALL2, ZNF423, KIF20A, RCOR2, MAP2, HP1BP3, DCLK1
